Organism: Saccharomyces cerevisiae S288C
Source: Gene Ontology annotations
Aspect: biological process
Evidence codes: IGI genetic interaction

Genes annotated directly (2):
- GIC1 (Gic1p): involved in, IGI with CDC24, GIC2 PMID:9367979; IGI with GIC2, CDC42 PMID:9367979; IGI with GIC2, CLA4 PMID:9367979; IGI with GIC2, RGA1 PMID:9367979
- GIC2 (Gic2p): involved in, IGI with CDC24, GIC1 PMID:9367979; IGI with GIC1, CDC42 PMID:9367979; IGI with GIC1, CLA4 PMID:9367979; IGI with GIC1, RGA1 PMID:9367979

GO term: Cdc42 protein signal transduction
An intracellular signaling cassette in which a small monomeric GTPase of the Cdc42 subfamily relays a signal.
Identifier: GO:0032488
Parent terms: is a Rho protein signal transduction
